peptidyl-prolyl cis-trans isomerase activity
Schizosaccharomyces pombe, Gene Ontology annotations

Catalysis of the reaction: peptidyl-proline (omega=180) = peptidyl-proline (omega=0).

Identifier: GO:0003755
Synonyms: cis-trans proline isomerase activity
Parent terms: is a cis-trans isomerase activity; is a catalytic activity, acting on a protein
Aspect: molecular function
Evidence codes: EXP inferred from experiment; IBA biological aspect of ancestor; IDA direct assay; IEA electronic annotation

Genes annotated directly (11):
- ani1 (FKBP-type peptidyl-prolyl cis-trans isomerase): enables, EXP PMID:10544281; EXP (has input cnp1) PMID:29194511; IEA; IBA
- ani2 (FKBP-type peptidyl-prolyl cis-trans isomerase): enables, EXP (has input cnp1) PMID:29194511; IEA; IBA
- cyp1 (cyclophilin family peptidyl-prolyl cis-trans isomerase Cyp1): enables, IDA PMID:14644438; IEA; IBA
- cyp3 (cyclophilin family peptidyl-prolyl cis-trans isomerase Cyp3): enables, IDA PMID:14644438; IEA; IBA
- cyp4 (cyclophilin family peptidyl-prolyl cis-trans isomerase Cyp4): enables, IDA PMID:14644438; IEA; IBA
- cyp7 (cyclophilin family peptidyl-prolyl cis-trans isomerase Cyp7): enables, IEA
- cyp8 (cyclophilin family peptidyl-prolyl cis-trans isomerase Cyp8): enables, IEA
- pin1 (peptidyl-prolyl cis-trans isomerase Pin1): enables, IDA PMID:24116866; EXP (happens during cellular response to oxidative stress; part of positive regulation of transcription initiation by RNA polymerase II) PMID:33410907; IEA; IBA
- ppi1 (cyclophilin family peptidyl-prolyl cis-trans isomerase Cyp2): enables, IDA PMID:14644438; IEA; IBA
- rct1 (RRM-containing cyclophilin Rct1): enables, IEA
- wis2 (cyclophilin family peptidyl-prolyl cis-trans isomerase Wis2): enables, IDA PMID:14644438; IEA; IBA

Genes annotated directly: enables, IEA; IBA (4):
- cyp9 (cyclophilin family peptidyl-prolyl cis-trans isomerase Cyp9)
- fkh1 (FKBP-type peptidyl-prolyl cis-trans isomerase Fkh1)
- ypa1 (type 2A protein phosphatase regulator)
- ypa2 (serine/threonine-protein phosphatase 2A activator 2)
